Organism: Xenopus tropicalis
Source: Gene Ontology annotations
Aspect: molecular function
Evidence codes: IBA biological aspect of ancestor

Genes annotated directly (1):
- cnrip1: enables, IBA

GO term: type 1 cannabinoid receptor binding
Binding to a type 1 cannabinoid receptor.
Identifier: GO:0031718
Parent terms: is a cannabinoid receptor binding
